Organism: Homo sapiens
Source: ChEA3 tissue library, heart
Content: genes co-expressed with the factor in samples of this tissue

Co-expressed genes (300):
RPL15P18, FOXO1B, MTATP6P2, ZC3H12D, LDHAL6CP, ZNF688, LGALSL, MTCYBP18, CXCL5, DUSP7, LGI1, CUTC, WWC3, DAXX, PIK3CB, TARDBPP1, CUL1, RNF144B, AQR, PITPNB, TMEM248, KDM4B, AKIRIN1, SELL, LIMS1,
GNA13, NUSAP1, FURIN, MCC, CCDC93, EIF3CL, CTNNAL1, VPS13A, MIGA1, SEPTIN5, PPP1R3A, IGF2BP1, ZC3H11A, PTP4A2, PDLIM1, TMEM65, ARPC2, GNB1, TRIB2, RBM20, IFIT1, WDR1, RBPMS, ITGB3, DAB2,
TFRC, FTO, LIN28B, SLMAP, TUBB1, BCL2L1, HBA2, NOTCH2, BICC1, MANF, SOD2, NPM1P14, RPL23A, PRKDC, ZBTB4, CREBRF, HRC, ADCY9, ILF3, ZNF75A, CCNL1, RPSAP59, RP11-393K19.1, GAPDHP26, RP1-37N7.5,
TUBB4BP3, ARL6IP1P1, RP11-343B22.2, RP1-253B10.1, RP11-810H18.1, SPAG11A, CYCSP48, UBE2CP4, VTA1P2, RP11-63K6.4, SLC9A3P2, HELT, GSX1, CTD-2571E19.3, RP11-467N20.7, MPTX1, LCE1D, KRTAP3-3, CTD-2298J14.1, SNAI1P1, RP11-311H10.7, POU5F1P2, RP5-967N21.2, RP11-325K19.6, HOXA10-HOXA9,
MAGEB16, HMGN2P39, RP11-68L18.2, RPL37P3, KRT125P, RP1-169I5.4, CST13P, PPIAP24, KRTAP3-2, PFN3, TIMM17BP1, KRTAP11-1, RBMXP1, RP11-164N20.2, CH17-38B12.4, SPATA31A1, RP11-480O10.2, RP11-699A7.1, HNRNPA1P18, CTD-2651B20.2, RP11-434J24.2, CTB-60B18.17, HMGN2P13, RP11-812E19.9, RP11-708H21.1,
RP4-590F24.1, KRT18P50, CTB-14A14.2, AP000936.5, RP11-575M4.1, BCRP9, AC093166.1, GML, RP11-605F14.2, CTD-2007F2.1, HS3ST6, RPS17P11, LCE1F, AL591704.7, HMGB1P16, AC079767.3, ANKRD26P2, BPIFB5P, MTND4P25, LHX3, HSBP1P2, RP11-14J7.7, RPL12P46, RAB9BP1, CTD-2017D15.1,
TRBV24OR9-2, RPL31P1, RP11-96J19.1, OR51C4P, NACAP6, KRT8P25, GPN3P1, RPL12P34, FTLP4, RP11-306K13.1, KRT8P27, CH17-212P11.6, GS1-388B5.6, ELOCP32, UBA52P9, CTD-2335O3.2, RP11-464I4.1, RP11-38G5.3, HPRT1P3, OR7E43P, FARSBP1, RP11-146F11.2, ATP5MC1P6, NR1H5P, ELOCP23,
GRPEL2P3, LYPLA2P3, IMP3P1, XGY1, CTA-714B7.4, HSPA8P17, CT45A7, AC109638.1, FKBP4P2, HMGB1P42, TUBB8P10, OR1I1, RCC2P2, CTD-2347I17.1, AC007908.1, RP11-284L19.1, FAM8A3P, CTD-2060F24.1, RP11-1113C11.2, RP5-1128N12.2, XXBAC-BPG118E17.10, MED15P1, CTC-518B2.8, RP11-182E14.1, CTBP2P1,
MRPL50P4, XXYAC-YR12DB5.1, RP11-478H13.4, RPL30P12, HNRNPRP2, ACTR6P1, DEFB135, AC138647.1, HMGN2P10, NUTF2P8, IGLVI-56, RP11-18B16.1, AC016727.3, OR9K1P, COX20P2, RP11-397K18.1, AC012306.2, OR52J1P, EIF4A1P13, AC010086.1, AKAP8P1, UBE2WP1, AC004062.2, RP4-724P12.1, RP11-147I11.1,
PDCL2P1, RPS3AP52, FKBP4P8, CCNQP3, RP11-103C3.2, HMGB3P27, SIGLEC30P, TRIM77, RP11-545G3.2, MBD3L2, CTD-2576D5.3, RP11-108B14.1, RP11-169I9.2, RP11-395B20.2, RPS10P21, RP11-197O8.1, RP11-33E15.1, RP11-745K9.2, TCP11X3P, HIRAP1, ZCCHC13, CCNB1IP1P2, CTC-499B15.1, GS1-388B5.2, RP6-14C6.3,
TRBV6-3, ARL2BPP2, CTD-2057J6.2, RP11-678D18.1, RP11-344N17.9, RP11-88L20.1, RP11-223J15.2, RPL7P2, RP4-654H19.2, OR7E1P, HSPD1P21, CDK5P1, RP11-325O24.1, TRAV8-7, RPL29P28, OR2AI1P, AF228730.5, CDY22P, REXO1L2P, RP11-421N10.1, RP11-609L23.3, TSPY13P, GS1-115M3.4, RP11-137D19.1, RP11-401G5.1,
UBE2Q2P9, OR5H3P, RP11-846F4.11, VTI1BP3, RP11-45D17.1, BOLA3P1, RP11-114H7.2, KRTAP4-5, GUSBP12, HNRNPCL3, RAD23BP2, IGHVIII-20-2, HPRT1P2, AC103563.2, MTND5P40, OR5AC4P, OR6C7P, BRD9P1, CTC-461H2.3, KRTAP4-4, OR5M5P, RP11-135M8__A.1, RP11-164C12.1, AC009500.2, RP11-1109M24.15

Transcription factor: DNTTIP1 (deoxynucleotidyltransferase terminal interacting protein 1)
